Gene list: intracranial
Species: Homo sapiens
Database: Harmonizome dataset GeneRIF Biological Term Annotations
Set type: biological term
Association: gene-biological term associations from literature-supported statements describing functions of genes
Measurement: association by literature curation

Genes (120):
ABCB1, ACE, ACTA2, ADM, ALK, ANGPTL4, AOC3, APOA1, APOB, APOE, AQP1, AQP4, ATP10D, BAX, BCL10, BCL2A1, BDNF, BEX1, CALD1, CASP3, CASP8, CASP9, CCND2, CDK4, CDK6,
CDKN2A, CDKN2B-AS1, COL1A2, COL3A1, COL4A1, CPB2, CREB1, CRP, CTSB, CX3CL1, CX3CR1, CXCL1, CXCL10, CXCL8, DNAJC15, EDNRA, EDNRB, EGFR, ELN, ENG, ENO2, EPHB4, ESRG, F10, FBN2,
FGF1, FGFR3, FLT1, G6PD, GSK3B, GSTP1, HSD11B1, HSPG2, IDH1, IDH2, IL12A, IL12B, IL1B, IL24, IL6, JDP2, KIT, KLK4, KLK6, LIMK1, LOX, LPL, MAPT, MGMT, MIR34B,
MIR34C, MMP2, MMP3, MMP9, MPO, NES, NF2, NFKB1, NME1, NOS3, NPPB, NPPC, NTM, NUCLEOLIN, PLA2G7, PLAT, PLAU, PLAUR, PROC, RNF213, RNLS, S100B, SCGB2A2, SERPINA3, SLC6A4,
SMAD3, SNRPN, SOX17, SPARC, STAR, STUB1, TGFB1, TGFBR1, TGFBR2, TIMP1, TIMP2, TIMP3, TNF, TP53, TPR, TYMS, VCAN, VEGFA, VHL, WWOX
